# Fabry Disease

Organism: Mus musculus
Source: SMPDB, Enrichment Map gene sets
Note: members projected from human orthologs

Genes (23):
- Sgms1 (sphingomyelin synthase 1)
- Arsa (arylsulfatase A)
- Degs2 (delta 4-desaturase, sphingolipid 2)
- Sphk2 (sphingosine kinase 2)
- Glb1 (galactosidase, beta 1)
- Neu3 (neuraminidase 3)
- B4galt6 (UDP-Gal:betaGlcNAc beta 1,4-galactosyltransferase, polypeptide 6)
- Ugt8a (UDP galactosyltransferase 8A)
- Gal3st1 (galactose-3-O-sulfotransferase 1)
- Cerk (ceramide kinase)
- Gba1 (glucosylceramidase beta 1)
- Acer1 (alkaline ceramidase 1)
- Sgpp2 (sphingosine-1-phosphate phosphatase 2)
- Ugcg (UDP-glucose ceramide glucosyltransferase)
- Kdsr (3-ketodihydrosphingosine reductase)
- Enpp7 (ectonucleotide pyrophosphatase/phosphodiesterase 7)
- Sptlc2 (serine palmitoyltransferase, long chain base subunit 2)
- Galc (galactosylceramidase)
- Acer3 (alkaline ceramidase 3)
- Plpp1 (phospholipid phosphatase 1)
- Gla (galactosidase, alpha)
- Sgpl1 (sphingosine phosphate lyase 1)
- Sptlc1 (serine palmitoyltransferase, long chain base subunit 1)

Identifier: SMP0000525
